# Ventral Excitatory Neuron 1, spinal cord

Organism: Homo sapiens
Source: Human Reference Atlas ASCT+B tables
Organ: spinal cord
References: https://doi.org/10.1016/j.neuron.2023.01.007

Gene markers (3):
ONECUT2, POU6F2, ZFHX3

Located in: lumbar spinal cord ventral horn
